microRNA set: ABCA3
Species: Homo sapiens
Database: miEAA, miRTarBase mature

microRNAs (5):
- hsa-miR-20a-5p
- hsa-miR-335-5p
- hsa-miR-409-5p
- hsa-miR-92a-3p
- hsa-miR-92b-3p
